# GOMF_OXIDOREDUCTASE_ACTIVITY_ACTING_ON_PEROXIDE_AS_ACCEPTOR

Organism: Homo sapiens
Source: MSigDB 2026.2.Hs, GO molecular function

oxidoreductase activity, acting on peroxide as acceptor

Members (52):
- IPCEF1 (interaction protein for cytohesin exchange factors 1)
- GPX6 (glutathione peroxidase 6)
- ALOX5AP (arachidonate 5-lipoxygenase activating protein)
- PRDX5 (peroxiredoxin 5)
- SESN1 (sestrin 1)
- HBB (hemoglobin subunit beta)
- GPX1 (glutathione peroxidase 1)
- PTGS2 (prostaglandin-endoperoxide synthase 2)
- PRDX1 (peroxiredoxin 1)
- MPO (myeloperoxidase)
- DUOX2 (dual oxidase 2)
- EPX (eosinophil peroxidase)
- PRDX4 (peroxiredoxin 4)
- CYGB (cytoglobin)
- GPX5 (glutathione peroxidase 5)
- MB (myoglobin)
- MGST1 (microsomal glutathione S-transferase 1)
- PRDX6 (peroxiredoxin 6)
- TPO (thyroid peroxidase)
- PTGES (prostaglandin E synthase)
- PXDN (peroxidasin)
- CLIC2 (CLIC family member 2)
- GSTK1 (glutathione S-transferase kappa 1)
- SELENOF (selenoprotein F)
- MGST2 (microsomal glutathione S-transferase 2)
- PARK7 (Parkinsonism associated deglycase)
- MGST3 (microsomal glutathione S-transferase 3)
- HBA1 (hemoglobin subunit alpha 1)
- GPX2 (glutathione peroxidase 2)
- GSTM2 (glutathione S-transferase mu 2)
- GPX8 (glutathione peroxidase 8 (putative))
- CAT (catalase)
- PTGS1 (prostaglandin-endoperoxide synthase 1)
- SESN2 (sestrin 2)
- LPO (lactoperoxidase)
- SESN3 (sestrin 3)
- TXNRD1 (thioredoxin reductase 1)
- GPX3 (glutathione peroxidase 3)
- GPX7 (glutathione peroxidase 7)
- GSTZ1 (glutathione S-transferase zeta 1)
- GSTA2 (glutathione S-transferase alpha 2)
- GSTT1 (glutathione S-transferase theta 1)
- GPX4 (glutathione peroxidase 4)
- CP (ceruloplasmin)
- PRDX2 (peroxiredoxin 2)
- GSTA1 (glutathione S-transferase alpha 1)
- HBA2 (hemoglobin subunit alpha 2)
- LTC4S (leukotriene C4 synthase)
- GSTM3 (glutathione S-transferase mu 3)
- PXDNL (peroxidasin like)
- PRDX3 (peroxiredoxin 3)
- GSTP1 (glutathione S-transferase pi 1)

Exact source: GO:0016684
